Organism: Homo sapiens
Source: miEAA, NPInter mature

microRNAs (13):
hsa-miR-1226-3p hsa-miR-1246 hsa-miR-199a-3p hsa-miR-2117 hsa-miR-3130-3p hsa-miR-3160-3p hsa-miR-4328 hsa-miR-548u hsa-miR-576-3p hsa-miR-584-5p hsa-miR-645 hsa-miR-876-3p hsa-miR-936

microRNA set: NDUFV3
